Organism: Homo sapiens
Source: Enrichr library Rummagene transcription factors
Set type: gene sets mined from supplementary tables of open-access papers
Resource: https://rummagene.com/

Genes (34):
FAF1, H4C13, H4C3, H4C12, SEBOX, QSOX1, RAB8B, SEC24A, H4C1, PRDM5, H4C6, H4C15, FHIP2A, H4C4, H4C9, MBD6, EHBP1L1, UFM1, H4C14, RCBTB1, NEK10, PCGF1, GPX3, H4C8, ZNF8,
ASAH1, H4C11, RWDD1, IQCF1, H4C5, H4C16, GALP, JAG1, H4C2

Gene list: PMC10243915-uxad037 Suppl Supplementary Table s1a.pdf-341-ZNF232 ZNF232
Study: PMC10243915
